# positive regulation of cell-cell adhesion

Organism: Mus musculus
Source: Gene Ontology annotations
Aspect: biological process
Further genes annotated only to more specific terms: 310
Evidence codes: IBA biological aspect of ancestor; IDA direct assay; IEA electronic annotation; IGI genetic interaction; IMP mutant phenotype; ISO sequence orthology; ISS sequence or structural similarity

Any process that activates or increases the rate or extent of cell adhesion to another cell.

Genes annotated directly (21):
- Nodal (nodal growth differentiation factor): involved in, IEA; ISO
- Pkp1 (plakophilin 1): involved in, IMP PMID:30949721; ISS; IEA; ISO
- Kif26b (kinesin family member 26B): acts upstream of or within, IGI with Myh10 PMID:20439720; IMP PMID:20439720
- L1cam (L1 cell adhesion molecule): acts upstream of or within, IMP PMID:7669058
- Mex3b (mex3 RNA binding family member B): acts upstream of or within, IMP (occurs in Sertoli cell) PMID:24803656; IMP (positively regulates cell-cell adhesion) PMID:24803656
- Itga6 (integrin alpha 6): acts upstream of or within, IDA PMID:7669058
- Ywhag (tyrosine 3-monooxygenase/tryptophan 5-monooxygenase activation protein, gamma polypeptide): involved in, ISS; IEA; ISO
- Itgal (integrin alpha L): acts upstream of or within, IMP PMID:1346270
- Tbx18 (T-box18): acts upstream of or within, IMP PMID:18353863
- Megf10 (multiple EGF-like-domains 10): involved in, IEA; ISO
- Rnase10 (ribonuclease, RNase A family, 10 (non-active)): involved in, IMP PMID:22750516
- Fut7 (fucosyltransferase 7): involved in, ISS; ISO
- Myo10 (myosin X): acts upstream of or within, IGI with Kif26b PMID:20439720
- Cited2 (Cbp/p300-interacting transactivator, with Glu/Asp-rich carboxy-terminal domain, 2): involved in, IMP PMID:17932483
- Cd24a (CD24a antigen): acts upstream of or within, IDA PMID:7669058; IDA PMID:8557754; IDA PMID:9177270
- Rap1gap (Rap1 GTPase-activating protein): acts upstream of or within, IMP (occurs in Sertoli cell) PMID:24803656; IMP (positively regulates cell-cell adhesion) PMID:24803656
- Ccl2 (C-C motif chemokine ligand 2): involved in, ISO; IEA
- Cd47 (CD47 antigen (Rh-related antigen, integrin-associated signal transducer)): involved in, IEA; IBA; ISO
- Fstl3 (follistatin-like 3): involved in, IEA; ISO
- Pkp3 (plakophilin 3): involved in, IMP PMID:30949721; ISS; IEA; ISO
- Cdh1 (cadherin 1): acts upstream of or within, IMP PMID:2519616

Genes annotated directly: involved in, ISO (8):
Afdn, Sox2, Magi1, Sirpb1a, Wnt5a, Sirpb1b, Pde4d, Ccr5

Identifier: GO:0022409
Synonyms: up regulation of cell-cell adhesion; up-regulation of cell-cell adhesion; upregulation of cell-cell adhesion
Parent terms: is a regulation of cell-cell adhesion; is a positive regulation of cell adhesion
Regulates: positively regulates cell-cell adhesion
Child terms with annotated genes: positive regulation of cell-cell adhesion mediated by integrin (8); positive regulation of homotypic cell-cell adhesion (20); positive regulation of heterotypic cell-cell adhesion (12); positive regulation of calcium-dependent cell-cell adhesion (1); positive regulation of calcium-independent cell-cell adhesion (1); positive regulation of leukocyte cell-cell adhesion (281); positive regulation of homophilic cell adhesion (3); positive regulation of cell-cell adhesion mediated by cadherin (9)
